ACADVL (Homo sapiens): relations recorded in curated interaction databases

ACADVL interacts with AARS2 (BioGRID) [PMID 34079125]; ACTB (HPRD) [PMID 16212417]; ACTG1 (HPRD) [PMID 16212417]; ACTG2 (HPRD) [PMID 16212417]; ACTN4 (HPRD) [PMID 16212417]; AGR2 (BioGRID) [PMID 30575818]; ALB (IntAct/HPRD) [PMID 16212417, 18337751]; ANLN (BioGRID) [PMID 31586073]; ANP32B (HPRD) [PMID 16212417]; APC (IntAct/BioGRID) [PMID 28514442, 33961781]; APEX1 (BioGRID) [PMID 28986522]; ARIH1 (BioGRID) [PMID 27565346]; ATF2 (IntAct/BioGRID) [PMID 22304920]; ATP5MG (BioGRID) [PMID 22939629]; BTF3 (BioGRID) [PMID 33644029]; C1QBP (HPRD) [PMID 16212417]; C9orf78 (BioGRID) [PMID 35241646]; CANX (BioGRID) [PMID 31536960]; CCDC8 (BioGRID) [PMID 24711643]; CD177 (IntAct) [PMID 21193407]; CDC42 (BioGRID) [PMID 31536960]; CDH1 (IntAct/BioGRID/HPRD) [PMID 16212417]; CDK1 (IntAct) [PMID 18337751]; CFAP97D1 (BioGRID) [PMID 26186194]; CFTR (IntAct/BioGRID) [PMID 26618866].
ACADVL interacts with CHMP4C (BioGRID) [PMID 31586073]; CKAP5 (IntAct/BioGRID) [PMID 26496610]; CLASRP (IntAct/BioGRID) [PMID 28514442, 33961781]; CLPP (BioGRID) [PMID 31056398, 32628020]; COA4 (BioGRID) [PMID 31536960]; COQ9 (BioGRID) [PMID 27499296]; CS (BioGRID) [PMID 32877691, 34079125]; CTNNA1 (HPRD) [PMID 16212417]; CTNNB1 (HPRD) [PMID 16212417]; CYP1A1 (BioGRID) [PMID 26186194]; DCUN1D5 (BioGRID) [PMID 26906416]; DENR (IntAct) [PMID 18337751]; DHRS4 (IntAct/BioGRID) [PMID 28514442, 33961781]; DNAJA3 (BioGRID) [PMID 33957083]; E2F4 (BioGRID) [PMID 35253629]; ECSIT (IntAct/BioGRID) [PMID 26186194, 28514442, 33961781]; ECT2 (BioGRID) [PMID 31586073]; EEF2K (IntAct/BioGRID) [PMID 18337751]; EFTUD2 (BioGRID) [PMID 28515276]; EGFR (IntAct) [PMID 34591642]; EIF4A3 (IntAct) [PMID 18337751]; ELK4 (IntAct/BioGRID) [PMID 31980649]; EMC1 (BioGRID) [PMID 27342126]; EMC2 (BioGRID) [PMID 27342126]; EMC4 (BioGRID) [PMID 27342126].
ACADVL interacts with ESR2 (BioGRID) [PMID 29509190]; EZH2 (BioGRID) [PMID 36517590]; FASTKD3 (IntAct) [PMID 20869947]; FHIP2B (IntAct) [PMID 34882091]; FTH1 (BioGRID) [PMID 33961781]; GATD3 (BioGRID) [PMID 32877691]; GNL3 (BioGRID) [PMID 35271311]; GOLPH3 (BioGRID) [PMID 35831314]; GOT1 (BioGRID) [PMID 33961781]; GPHN (BioGRID) [PMID 21988832]; GYPA (BioGRID) [PMID 33961781]; HDAC2 (BioGRID) [PMID 30737378]; HIBCH (IntAct/BioGRID) [PMID 26186194, 28514442, 33961781]; HMGCL (BioGRID) [PMID 26186194, 28514442, 33961781]; HNF4A (BIND) [PMID 14988562]; HSP90AA1 (HPRD) [PMID 16212417]; HSPA1A (HPRD) [PMID 16212417]; HSPA1B (HPRD) [PMID 16212417]; HSPA5 (HPRD) [PMID 16212417]; HSPA9 (HPRD) [PMID 16212417]; HSPD1 (IntAct/BioGRID/HPRD) [PMID 16212417, 29568061]; IFI16 (BioGRID) [PMID 25693804]; IL31RA (IntAct/BioGRID) [PMID 28514442]; IMMP2L (IntAct/BioGRID) [PMID 31617661]; INTS9 (BioGRID) [PMID 22939629].
ACADVL interacts with KCTD10 (BioGRID) [PMID 31280863]; KIF14 (BioGRID) [PMID 31586073]; KIF23 (BioGRID) [PMID 31586073]; KIF2A (IntAct/BioGRID) [PMID 26496610]; KLHL11 (BioGRID) [PMID 33961781]; KRT1 (HPRD) [PMID 16212417]; KRT18 (HPRD) [PMID 16212417]; KRT8 (HPRD) [PMID 16212417]; KRT9 (HPRD) [PMID 16212417]; LINC01554 (BioGRID) [PMID 30809309]; LMNA (HPRD) [PMID 16212417]; LOXL2 (BioGRID) [PMID 31409639]; MAPT (IntAct) [PMID 35063084]; MCM2 (BioGRID) [PMID 25963833]; MCUR1 (BioGRID) [PMID 32877691]; MDH2 (BioGRID) [PMID 32877691]; METAP2 (IntAct) [PMID 18337751]; METTL17 (BioGRID) [PMID 32877691]; MGST3 (IntAct) [PMID 29568061]; MRM1 (BioGRID) [PMID 26186194, 29568061]; MRPL58 (IntAct/BioGRID) [PMID 20186120]; MSRB2 (BioGRID) [PMID 31536960]; MTRES1 (BioGRID) [PMID 32877691]; MTRF1L (BioGRID) [PMID 32877691]; NDUFA13 (IntAct/BioGRID) [PMID 28514442, 33961781].
ACADVL interacts with NDUFA4 (BioGRID) [PMID 27499296]; NIPSNAP2 (HPRD) [PMID 16212417]; NPPA (IntAct/BioGRID) [PMID 28514442, 33961781]; NR2C2 (BioGRID) [PMID 30463901]; NR3C1 (BioGRID) [PMID 35124280]; NTRK1 (BioGRID) [PMID 25921289]; OR2A4 (BioGRID) [PMID 33961781]; OXLD1 (BioGRID) [PMID 26186194]; PA2G4 (IntAct) [PMID 18337751]; PALS2 (BioGRID) [PMID 35831314]; PARP1 (BioGRID) [PMID 35013556]; PDE4DIP (IntAct/BioGRID) [PMID 28514442, 33961781]; PDK1 (IntAct/BioGRID) [PMID 29568061]; PIPOX (HPRD) [PMID 16212417]; PMPCA (BioGRID) [PMID 32877691]; POLR2E (HPRD) [PMID 16212417]; PPA2 (BioGRID) [PMID 26186194]; PRKN (BioGRID) [PMID 35256949, 35509820]; PRNP (BioGRID) [PMID 36543142]; PTDSS1 (BioGRID) [PMID 33961781]; RASA1 (IntAct/BioGRID) [PMID 31980649]; RIPPLY3 (BioGRID) [PMID 33961781]; RPSA (BioGRID) [PMID 21988832]; SET (HPRD) [PMID 16212417]; SGSM1 (BioGRID) [PMID 33961781].
ACADVL interacts with SINHCAF (IntAct/BioGRID) [PMID 28514442, 33961781]; SIRT3 (BioGRID) [PMID 25811481, 31108370]; SIRT4 (IntAct) [PMID 25525879]; SLC25A51 (BioGRID) [PMID 32877691]; SOCS3 (BioGRID) [PMID 22093833]; SRRT (BioGRID) [PMID 33961781]; SURF1 (IntAct/BioGRID) [PMID 26186194, 28514442, 32877691, 33961781]; TAF1B (IntAct/BioGRID) [PMID 32296183]; TCERG1 (BioGRID) [PMID 35831314]; TEFM (BioGRID) [PMID 32877691]; TFG (HPRD) [PMID 16212417]; TGM2 (HPRD) [PMID 16212417]; TMEM70 (BioGRID) [PMID 32877691]; TRAT1 (BioGRID) [PMID 33961781]; TRIM25 (BioGRID) [PMID 29117863]; TRIM67 (BioGRID) [PMID 36215168]; TRMT1 (BioGRID) [PMID 35831314]; TSFM (BioGRID) [PMID 32877691]; TSPAN6 (BioGRID) [PMID 33961781]; TXNDC12 (BioGRID) [PMID 31536960]; VCP (BioGRID) [PMID 35562734]; VNN2 (IntAct/BioGRID) [PMID 28514442, 33961781]; XRCC5 (HPRD) [PMID 16212417]; ZRANB1 (BioGRID) [PMID 35944360].